Organism: Homo sapiens
Source: Harmonizome dataset GO Molecular Function Annotations 2015
Set type: molecular function

Genes (115):
AADAC, AADACL2, AADACL4, AARS1, ABHD1, ABHD12, ABHD2, ABHD3, ABHD5, ABHD6, ACHE, ACOT1, ACOT11, ACOT12, ACOT2, ACOT4, ACOT6, ACOT7, ACOT8, ACOT9, AOAH, APMAP, ASPG, BAAT, BCHE,
CA1, CA2, CES1, CES2, CES3, CES4A, CES5A, CHKA, CLC, DTD1, DTD2, ENPP2, ESD, FAAH, H6PD, IARS1, IARS2, LARS1, LARS2, LGALS13, LIPA, LIPC, LIPE, LIPF, LIPG,
LIPH, LIPI, LPL, LYPLA1, LYPLAL1, MGLL, MRPL58, NCEH1, NLGN1, NLGN2, NLGN3, NLGN4X, NLGN4Y, OC90, PAFAH1B2, PAFAH1B3, PAFAH2, PGLS, PLA1A, PLA2G10, PLA2G12A, PLA2G12B, PLA2G15, PLA2G1B, PLA2G2A,
PLA2G2D, PLA2G2E, PLA2G2F, PLA2G3, PLA2G4A, PLA2G4C, PLA2G4D, PLA2G4E, PLA2G4F, PLA2G5, PLA2G6, PLA2G7, PLAAT3, PLAAT4, PLB1, PNLIP, PNLIPRP1, PNLIPRP2, PNLIPRP3, PNPLA2, PNPLA3, PNPLA4, PNPLA6, PNPLA7, PNPLA8,
PON1, PON2, PON3, PPME1, PRDX6, PROCA1, PTRH1, PTRH2, PTRHD1, RGN, RPE65, SIAE, TG, VARS1, VARS2

Set: carboxylic ester hydrolase activity
Catalysis of the hydrolysis of a carboxylic ester bond. (Gene Ontology, GO_0052689)
Link: http://amigo.geneontology.org/amigo/term/GO:0052689
